# nuclear receptor activity (GO:0004879)

Organism: Mus musculus
Source: miEAA, GO Annotations indirect mature

microRNAs (120):
- mmu-let-7b-5p
- mmu-miR-106a-5p
- mmu-miR-106b-5p
- mmu-miR-10a-5p
- mmu-miR-10b-5p
- mmu-miR-1187
- mmu-miR-1198-5p
- mmu-miR-124-3p
- mmu-miR-125a-5p
- mmu-miR-125b-1-3p
- mmu-miR-125b-5p
- mmu-miR-129-5p
- mmu-miR-132-3p
- mmu-miR-134-5p
- mmu-miR-136-5p
- mmu-miR-137-3p
- mmu-miR-141-3p
- mmu-miR-142a-5p
- mmu-miR-145a-5p
- mmu-miR-146a-5p
- mmu-miR-149-5p
- mmu-miR-155-5p
- mmu-miR-15a-5p
- mmu-miR-15b-5p
- mmu-miR-17-5p
- mmu-miR-181a-5p
- mmu-miR-185-5p
- mmu-miR-186-5p
- mmu-miR-1897-5p
- mmu-miR-190a-5p
- mmu-miR-1933-3p
- mmu-miR-1952
- mmu-miR-1a-3p
- mmu-miR-200a-3p
- mmu-miR-206-3p
- mmu-miR-20a-5p
- mmu-miR-216a-5p
- mmu-miR-22-3p
- mmu-miR-221-3p
- mmu-miR-223-3p
- mmu-miR-24-3p
- mmu-miR-26a-5p
- mmu-miR-27a-3p
- mmu-miR-27a-5p
- mmu-miR-27b-3p
- mmu-miR-28b
- mmu-miR-28c
- mmu-miR-297a-5p
- mmu-miR-297b-5p
- mmu-miR-297c-5p
- mmu-miR-298-5p
- mmu-miR-302a-3p
- mmu-miR-3057-5p
- mmu-miR-3064-3p
- mmu-miR-3086-3p
- mmu-miR-3090-3p
- mmu-miR-3095-3p
- mmu-miR-30a-5p
- mmu-miR-30b-5p
- mmu-miR-30c-5p
- mmu-miR-30d-5p
- mmu-miR-30e-5p
- mmu-miR-324-3p
- mmu-miR-340-5p
- mmu-miR-342-3p
- mmu-miR-343
- mmu-miR-344b-3p
- mmu-miR-344f-5p
- mmu-miR-3473a
- mmu-miR-3473c
- mmu-miR-34b-5p
- mmu-miR-350-3p
- mmu-miR-361-5p
- mmu-miR-362-5p
- mmu-miR-375-3p
- mmu-miR-376b-3p
- mmu-miR-377-3p
- mmu-miR-384-5p
- mmu-miR-3968
- mmu-miR-3969
- mmu-miR-425-5p
- mmu-miR-465a-5p
- mmu-miR-465b-5p
- mmu-miR-465c-5p
- mmu-miR-466a-5p
- mmu-miR-466d-5p
- mmu-miR-466e-5p
- mmu-miR-466h-5p
- mmu-miR-466i-5p
- mmu-miR-466j
- mmu-miR-466k
- mmu-miR-466l-3p
- mmu-miR-466l-5p
- mmu-miR-466m-5p
- mmu-miR-466p-5p
- mmu-miR-467b-5p
- mmu-miR-467e-5p
- mmu-miR-467h
- mmu-miR-503-5p
- mmu-miR-5101
- mmu-miR-511-3p
- mmu-miR-5130
- mmu-miR-541-5p
- mmu-miR-653-5p
- mmu-miR-664-3p
- mmu-miR-669m-5p
- mmu-miR-675-3p
- mmu-miR-677-5p
- mmu-miR-694
- mmu-miR-698-3p
- mmu-miR-712-5p
- mmu-miR-743a-3p
- mmu-miR-743b-3p
- mmu-miR-759
- mmu-miR-764-3p
- mmu-miR-7b-5p
- mmu-miR-802-5p
- mmu-miR-882
- mmu-miR-9-5p
- mmu-miR-93-5p
